neurodevelopmental disorder with seizures and gingival overgrowth
Xenopus laevis, Alliance of Genome Resources disease annotations

A syndrome characterized by a variable phenotype primarily including seizures, gingival overgrowth, a prominent mandible or cherubism, and mental deterioration that has material basis in homozygous or compound heterozygous mutation in the TBC1D2B gene on chromosome 15q24. Other more variable features include coarse facial features, optic atrophy, sensorineural hearing loss, ataxia, hypotonia, delayed development or developmental regression, cerebellar or cerebral atrophy, and enlarged brain ventricles.

Identifier: DOID:0070651
Synonyms: NEDSGO
Parent terms: is a autosomal recessive disease; is a epilepsy; is a syndrome; is a gingival overgrowth; is a Neurodevelopmental Disorders
Evidence codes: IEA electronic annotation

Associated genes (2):
- tbc1d2b.S (TBC1 domain family member 2B S homeolog): implicated via orthology, IEA based on TBC1D2B (Hsa)
- tbc1d2b.L (TBC1 domain family member 2B L homeolog): implicated via orthology, IEA based on TBC1D2B (Hsa)
